Organism: Homo sapiens
Source: miEAA, GO Annotations indirect mature

microRNAs (192):
hsa-miR-4716-3p hsa-miR-6848-5p hsa-miR-526b-3p hsa-miR-4747-5p hsa-miR-625-5p hsa-miR-1283 hsa-miR-4697-5p hsa-let-7a-5p hsa-miR-3666 hsa-miR-7111-3p hsa-miR-196b-5p hsa-miR-6862-5p hsa-miR-548y hsa-miR-4488 hsa-miR-6769b-3p hsa-miR-548w hsa-miR-302e hsa-miR-6858-3p hsa-miR-4696 hsa-miR-6846-5p hsa-miR-559 hsa-miR-6838-5p hsa-miR-4801 hsa-miR-454-3p hsa-miR-548au-5p
hsa-miR-451b hsa-miR-7845-5p hsa-miR-7515 hsa-miR-6747-3p hsa-miR-383-5p hsa-miR-4725-3p hsa-miR-514a-3p hsa-miR-30a-5p hsa-miR-3667-5p hsa-miR-19b-3p hsa-miR-93-5p hsa-miR-370-5p hsa-miR-135a-3p hsa-miR-636 hsa-miR-1976 hsa-miR-4295 hsa-miR-3139 hsa-miR-106a-5p hsa-miR-148a-3p hsa-miR-29b-2-5p hsa-miR-876-3p hsa-miR-1470 hsa-miR-3675-3p hsa-miR-5006-5p hsa-miR-548a-5p
hsa-miR-8485 hsa-miR-4759 hsa-miR-130b-3p hsa-miR-302a-3p hsa-miR-548ap-5p hsa-miR-873-5p hsa-miR-548b-5p hsa-miR-3529-3p hsa-miR-3120-3p hsa-miR-520c-3p hsa-miR-211-5p hsa-miR-6727-3p hsa-miR-29b-1-5p hsa-miR-30c-5p hsa-miR-3609 hsa-miR-548aq-5p hsa-miR-5196-5p hsa-miR-301b-3p hsa-miR-519d-3p hsa-let-7c-5p hsa-miR-654-5p hsa-miR-4464 hsa-miR-323a-5p hsa-miR-562 hsa-miR-541-3p
hsa-miR-548ae-5p hsa-miR-668-3p hsa-miR-3202 hsa-miR-642b-3p hsa-miR-642a-3p hsa-miR-4271 hsa-miR-761 hsa-miR-6776-3p hsa-miR-486-3p hsa-miR-132-3p hsa-miR-16-5p hsa-miR-8083 hsa-miR-4787-3p hsa-miR-130a-3p hsa-miR-708-5p hsa-miR-6794-5p hsa-miR-302c-3p hsa-miR-4772-5p hsa-miR-21-5p hsa-miR-20a-5p hsa-miR-30d-5p hsa-miR-497-5p hsa-miR-106b-5p hsa-miR-4756-5p hsa-miR-302b-3p
hsa-miR-548d-5p hsa-miR-4487 hsa-miR-148b-3p hsa-miR-4253 hsa-miR-4638-3p hsa-miR-548ad-5p hsa-miR-6134 hsa-miR-302d-3p hsa-miR-616-3p hsa-miR-15b-5p hsa-miR-4312 hsa-miR-335-5p hsa-miR-520b-3p hsa-miR-3939 hsa-miR-6780b-5p hsa-miR-548h-5p hsa-miR-124-3p hsa-miR-324-5p hsa-miR-6079 hsa-miR-766-5p hsa-miR-514b-3p hsa-miR-6845-3p hsa-miR-6768-5p hsa-miR-96-5p hsa-miR-548bb-5p
hsa-miR-20b-5p hsa-miR-212-3p hsa-miR-548i hsa-miR-301a-3p hsa-miR-3183 hsa-miR-4739 hsa-miR-30b-5p hsa-miR-6798-5p hsa-miR-3945 hsa-miR-92a-3p hsa-miR-5692a hsa-miR-548j-5p hsa-miR-4645-3p hsa-miR-4790-3p hsa-miR-4731-3p hsa-miR-633 hsa-miR-195-5p hsa-miR-4755-3p hsa-miR-3619-5p hsa-miR-342-3p hsa-miR-6165 hsa-miR-1321 hsa-miR-424-5p hsa-miR-520a-3p hsa-miR-92b-3p
hsa-miR-214-3p hsa-miR-548ab hsa-miR-1288-3p hsa-miR-3117-3p hsa-miR-125b-5p hsa-miR-32-5p hsa-miR-548ay-5p hsa-miR-548am-5p hsa-miR-548o-5p hsa-miR-520e-3p hsa-miR-548ak hsa-miR-15a-5p hsa-miR-7-5p hsa-miR-374b-5p hsa-miR-548as-5p hsa-miR-372-3p hsa-miR-5193 hsa-miR-17-5p hsa-miR-142-3p hsa-miR-204-3p hsa-miR-4796-3p hsa-miR-3169 hsa-miR-7106-5p hsa-miR-548ar-5p hsa-miR-548ah-5p
hsa-miR-6828-5p hsa-miR-520f-5p hsa-miR-4667-3p hsa-miR-4722-3p hsa-miR-129-1-3p hsa-miR-520f-3p hsa-miR-4723-3p hsa-miR-548c-5p hsa-miR-152-3p hsa-miR-520d-3p hsa-miR-671-5p hsa-miR-4748 hsa-miR-373-3p hsa-miR-30e-5p hsa-miR-129-2-3p hsa-miR-28-5p hsa-miR-1237-5p

microRNA set: cAMP response element binding protein binding (GO:0008140)
